GO term: adenylosuccinate synthase activity
Species: Homo sapiens
Database: Gene Ontology annotations
Description: Catalysis of the reaction: L-aspartate + GTP + IMP = N(6)-(1,2-dicarboxyethyl)-AMP + GDP + 3 H+ + phosphate.
Identifier: GO:0004019
Parent terms: is a ligase activity, forming carbon-nitrogen bonds
Aspect: molecular function
Evidence codes: IBA biological aspect of ancestor; IDA direct assay; IEA electronic annotation; IMP mutant phenotype; NAS non-traceable author statement

Genes annotated directly (2):
- ADSS1 (adenylosuccinate synthase 1): enables, IDA PMID:15786719; IMP PMID:26506222; IEA; IBA
- ADSS2 (adenylosuccinate synthase 2): enables, NAS PMID:1592113; IDA PMID:2004783; IEA; IBA
